# short stature, amelogenesis imperfecta, and skeletal dysplasia with scoliosis

Organism: Homo sapiens
Source: GenCC gene-disease validity submissions

Genes (1):
- SLC10A7 (solute carrier family 10 member 7): moderate (autosomal recessive, Ambry Genetics); strong (autosomal recessive, Labcorp Genetics (formerly Invitae)) PMID:29878199 PMID:30082715; strong (autosomal recessive, PanelApp Australia) PMID:29878199 PMID:30082715; definitive (autosomal recessive, G2P) PMID:29878199 PMID:30082715; 1 more

Identifier: MONDO:0032703
